BCL11A (Homo sapiens): relations recorded in curated interaction databases

BCL11A interacts with ACTC1 (IntAct/BioGRID) [PMID 21988832]; AIM2 (IntAct/BioGRID) [PMID 25665578]; APP (BioGRID) [PMID 21832049]; ARID4B (BioGRID) [PMID 24981860]; BCL11B (BioGRID) [PMID 24981860, 33961781]; BCL6 (IntAct/BioGRID) [PMID 16147992, 16704730]; BPTF (BioGRID) [PMID 24981860]; BRMS1L (BioGRID) [PMID 24981860]; C17orf49 (BioGRID) [PMID 24981860]; CDCA3 (IntAct/BioGRID) [PMID 21988832]; CDK2AP1 (BioGRID) [PMID 24981860]; CDK2AP2 (BioGRID) [PMID 33283408]; CDK4 (IntAct/BioGRID) [PMID 22094256]; CDK6 (IntAct/BioGRID) [PMID 22094256]; CEP192 (IntAct) [PMID 35709258]; CHAF1A (BioGRID) [PMID 24981860]; CHAF1B (BioGRID) [PMID 24981860]; CHD3 (BioGRID) [PMID 24981860, 28977666]; CHD4 (BioGRID) [PMID 16091750, 24981860, 28977666, 32744500]; CHD5 (BioGRID) [PMID 24981860]; COIL (BioGRID) [PMID 34079125]; CUL3 (BioGRID) [PMID 35563538]; DPY30 (BioGRID) [PMID 24981860]; EED (BioGRID) [PMID 24981860]; EZH2 (BioGRID) [PMID 24981860, 29263092].
BCL11A interacts with EZR (IntAct/BioGRID) [PMID 29568061]; FBXO38 (BioGRID) [PMID 30804394]; FEV (IntAct/BioGRID) [PMID 35140242]; FGFR2 (IntAct/BioGRID) [PMID 28514442, 33961781]; FHIP1B (IntAct) [PMID 34882091]; FXR2 (IntAct/BioGRID) [PMID 21653829]; GATAD1 (BioGRID) [PMID 24981860]; GATAD2A (BioGRID) [PMID 24981860]; GATAD2B (DIP/BioGRID) [PMID 24981860, 26816381]; GMCL2 (IntAct/BioGRID) [PMID 25416956]; GOLGA2 (BioGRID) [PMID 34079125]; HAT1 (BioGRID) [PMID 24981860]; HDAC1 (IntAct/BioGRID) [PMID 16091750, 23752268, 28514442, 29263092, 33961781, 35271311]; HDAC2 (IntAct/BioGRID) [PMID 23752268, 24981860, 29263092, 35271311]; HMGXB4 (BioGRID) [PMID 24981860]; LIN37 (BioGRID) [PMID 24981860]; LIN52 (BioGRID) [PMID 24981860]; LIN9 (BioGRID) [PMID 24981860]; LMO1 (IntAct/BioGRID) [PMID 25416956]; MAP3K20 (BioGRID) [PMID 33961781]; MBD2 (BioGRID) [PMID 24981860]; MBD3 (BioGRID) [PMID 16091750, 24981860]; MBD3L1 (IntAct/BioGRID) [PMID 26186194, 28514442, 33961781]; MBD3L2 (BioGRID) [PMID 33961781]; MORF4L2 (IntAct/BioGRID) [PMID 32296183].
BCL11A interacts with MRPL22 (BioGRID) [PMID 24981860]; MTA1 (IntAct/BioGRID) [PMID 16091750, 24981860, 26186194, 28514442, 29263092, 33961781]; MTA2 (IntAct/DIP/BioGRID) [PMID 16091750, 24981860, 26816381]; MTA3 (BioGRID) [PMID 24981860]; MTF2 (BioGRID) [PMID 24981860]; MYBL2 (BioGRID) [PMID 24981860]; NCK2 (IntAct/BioGRID) [PMID 25416956, 32296183]; NFAM1 (IntAct/BioGRID) [PMID 32296183]; NR2E1 (BioGRID) [PMID 22675500, 23975195]; NR2E3 (BioGRID) [PMID 23975195]; NR2F1 (BioGRID/HPRD) [PMID 10744719, 23975195]; NR2F2 (BioGRID/HPRD) [PMID 10744719, 23975195]; NR2F6 (BioGRID) [PMID 23975195]; PARP1 (BioGRID) [PMID 34079125]; PAX9 (IntAct/BioGRID) [PMID 35140242]; PHF1 (BioGRID) [PMID 24981860]; PHF12 (BioGRID) [PMID 24981860]; PHF20L1 (IntAct/BioGRID) [PMID 26186194, 28514442]; PIAS3 (BioGRID) [PMID 18681895]; PIN1 (IntAct/BioGRID) [PMID 32296183]; POLR1E (BioGRID) [PMID 34079125]; PWWP2A (BioGRID) [PMID 24981860]; RBBP4 (IntAct/BioGRID) [PMID 24981860, 27705803, 29263092, 33961781]; RBBP7 (IntAct/BioGRID) [PMID 26186194, 27705803, 28514442, 29263092, 33961781]; SAP130 (BioGRID) [PMID 24981860].
BCL11A interacts with SAP30 (BioGRID) [PMID 24981860]; SHPRH (BioGRID) [PMID 24981860]; SIN3A (BioGRID) [PMID 24981860, 29263092]; SIN3B (BioGRID) [PMID 24981860]; SIRT1 (BioGRID) [PMID 15639232]; SMARCA1 (BioGRID) [PMID 24981860]; SMARCA5 (BioGRID) [PMID 24981860]; SP100 (BioGRID) [PMID 31753913]; SUDS3 (BioGRID) [PMID 24981860]; SUPT5H (BioGRID) [PMID 29395067]; SUZ12 (BioGRID) [PMID 24981860, 29263092]; TSC1 (IntAct/BioGRID) [PMID 21653829]; UBE2I (BioGRID) [PMID 18681895]; UBXN4 (IntAct/BioGRID) [PMID 26186194, 28514442, 33961781]; VPS33A (BioGRID) [PMID 29778605]; YME1L1 (IntAct/BioGRID) [PMID 21988832]; ZBTB2 (BioGRID) [PMID 33301849]; ZBTB24 (IntAct/BioGRID) [PMID 25416956]; ZBTB7A (DIP) [PMID 26816381]; ZMYND8 (BioGRID) [PMID 31753913]; ZNF219 (BioGRID) [PMID 24981860]; ZNF296 (BioGRID) [PMID 24981860]; ZNF512B (BioGRID) [PMID 24981860].